NERVE
Homo sapiens, Enrichr library TISSUES Experimental 2025

Set type: genes or proteins expressed in a tissue or cell type
Resource: https://tissues.jensenlab.org/Search

Genes (241):
GPX4 SLC38A1 KLF2 SOD1 SERPING1 CRYAB YWHAQ ACTG1 RPL27 RPL14 ANXA1 NUDT12 TXNIP RPS28 RPS19 RPL27A VIM CD74 PLP1 GLUL FSCB ADIRF FOS RETSAT PGAM4
RPS23 NNMT SDHAF4 TMEM130 RPS29 RPL10A RPS9 ANXA5 EIF4A2 SKA2 ATP5F1A ANKRD20A1 RFPL4A ITM2B RPL30 IGFBP7 ZNF28 LGALS3 MAP1B RPL36A NPM1 RPL37 SNX32 PYM1 PLPP3
RPS11 NDRG1 CNBP S100A10 DSTN RPS27A HSPB1 PROSER2 RPS4X H3-5 HLA-DQA1 LAPTM4A EIF1 MYL6 ATF4 SPATA9 CCN2 GNAS TIMP3 MGP GRTP1 RPL8 KLKB1 ANXA2 SNRNP48
PPA1 SUDS3 UBC PLCD3 PPIL4 IGFBP6 HNRNPH2 TUBA1B SLC6A17 MTPN HSPA1B ITGA5 ROMO1 RPL32 RPL35A DNAJC5 GSN CLU PAGE3 CWC22 RPL18A TMSB4X JUND KMT5C HINT1
DUSP12 UBA52 RPL5 PLEKHA7 FABP4 RPLP1 PEBP1 A2M HSP90AA1 CALM2 SRP14 LDHA MYL12A RPL39 NFKBIA SYT4 CAMK2N2 RPS3A TUBA1A RTN4 LGALS1 COL1A2 CDPF1 DDX55 G0S2
SMARCA5 COX6A1 TOMM40 H3-3B YBX1 SLF1 GAPDH ZNF786 FMOD EEF1B2 RPS16 CD99 SERPINF1 GPX3 NOP53 EML6 HSP90AB1 FYRD1 RPLP0 GIMAP7 NUP210L FAU ATP5F1E ATP5F1B SEPTIN7
BPHL S100A5 PCBP1 AGAP3 EEF1A1 OTUD6B ATP1B3 NEFH HSPA1A MORF4L2 HERPUD1 NAT16 RPL37A WNT3A RPL19 RHOB RBFOX2 LENG1 RPS25 KLK2 RPS15 RPL23 TAGLN TTBK1 ADAMTS1
ZNF680 TMSB10 TEX35 HSPA5 NEFM ALDH2 RPS13 RPL3 MXRA7 RPL11 CEBPB EPB41L5 EEF2 RPS18 SFTPA2 CYB5R3 RPS2 RPL6 RPS21 SKP1 CEBPD SCAND3 EIF6 KIF23 LONP1
PXMP2 OAT RPL34 RPS24 TUT1 RSF1 GFAP VPS52 RPS26 PRAM1 CD63 ARV1 AARS2 USP48 FTH1 OAZ1 RAB23 RNASEH2A SHISA3 RPL9 RPS14 TOMM7 SDCBP NR4A1 EIF3L
BEX3 RPS8 SPARC ZMIZ1 ZNF75A RPS7 ADIPOQ DYNLL1 TMA7 HGSNAT RPLP2 LPL ADM FSTL1 RPS15A LRRC7
